Disease: favism
Species: Drosophila melanogaster
Database: Alliance of Genome Resources disease annotations
Description: A glucosephosphate dehydrogenase deficiency characterized by a hemolytic reaction to consumption of broad beans.
Identifier: DOID:13628
Synonyms: Favisms; nonspherocytic hemolytic anemia due to G6PD deficiency
Parent terms: is a X-linked monogenic disease; is a congenital nonspherocytic hemolytic anemia; is a glucosephosphate dehydrogenase deficiency; is a Plant Poisoning; is a Foodborne Diseases
Evidence codes: IEA electronic annotation

Associated genes (2):
- CG7140 (uncharacterized protein): implicated via orthology, IEA based on G6pdx (Mmu)
- Zw (Zwischenferment): implicated via orthology, IEA based on G6pdx (Mmu)
